# FNAITP

Organism: Homo sapiens
Source: DisGeNET, curated associations
Class: Disease or Syndrome

Associated genes (6):
- ITGB3 (integrin subunit beta 3): score 0.40; ORPHANET; 1 papers
- GP1BA (glycoprotein Ib platelet subunit alpha): score 0.31; ORPHANET; 0 papers
- ITGA2B (integrin subunit alpha 2b): score 0.31; ORPHANET; 0 papers
- CD109 (CD109 molecule): score 0.31; ORPHANET; 0 papers
- GP1BB (glycoprotein Ib platelet subunit beta): score 0.30; ORPHANET; 0 papers
- ITGA2 (integrin subunit alpha 2): score 0.30; ORPHANET; 0 papers

UMLS: C3854603
